Organism: Saccharomyces cerevisiae
Source: YeastEnrichr library GO Molecular Function 2018
Set type: genes annotated to a Gene Ontology molecular function

Genes (11):
ACO1, ACO2, CFD1, CIR2, DRE2, ISA2, ISU1, ISU2, NAR1, NBP35, NFU1

Gene list: 4 iron, 4 sulfur cluster binding (GO:0051539)
